GO term: orotidine-5'-phosphate decarboxylase activity
Species: Macaca mulatta
Database: Gene Ontology annotations
Description: Catalysis of the reaction: H+ + orotidine 5'-phosphate = CO2 + UMP.
Identifier: GO:0004590
Parent terms: is a carboxy-lyase activity
Aspect: molecular function
Evidence codes: IBA biological aspect of ancestor; IEA electronic annotation

Genes annotated directly (1):
- UMPS (uridine monophosphate synthetase): enables, IBA; IEA
